GOBP_PML_BODY_ORGANIZATION
Homo sapiens, MSigDB 2026.2.Hs, GO biological process

PML body organization

Exact source: GO:0030578

Members (6):
SUMO1P1, HIPK2, PML, SERBP1, ETS1, HABP4
